positive regulation of mitotic DNA damage checkpoint
Macaca mulatta, Gene Ontology annotations

Any process that activates or increases the frequency, rate or extent of mitotic DNA damage checkpoint.

Identifier: GO:1904291
Synonyms: up regulation of mitotic DNA damage checkpoint; up-regulation of mitotic DNA damage checkpoint; upregulation of mitotic DNA damage checkpoint
Parent terms: is a positive regulation of cell cycle process; is a regulation of mitotic DNA damage checkpoint; is a positive regulation of DNA damage checkpoint
Regulates: positively regulates mitotic DNA damage checkpoint signaling
Aspect: biological process
Evidence codes: IEA electronic annotation

Genes annotated directly (1):
- MAP3K20 (mitogen-activated protein kinase kinase kinase 20): involved in, IEA
